Organism: Homo sapiens
Source: Harmonizome dataset GO Biological Process Annotations 2015
Set type: biological process

Genes (41):
ACVRL1, APOD, ARHGAP6, BCAS3, COL16A1, DAPK3, DLC1, DMTN, EFNA5, EPB41L5, EPHA3, GPM6B, GREM1, HRG, ITGB1BP1, KDR, LIMS1, MACF1, MMP14, MYOC, PPM1F, PTEN, PTK2, PTPRJ, RAC1,
RCC2, RHOD, ROCK1, ROCK2, S100A10, SDC4, SFRP1, SLC9A1, SMAD3, SRC, TEK, THBS1, TSC1, VEGFA, WDPCP, WNT4

Gene list: regulation of focal adhesion assembly
Any process that modulates the frequency, rate or extent of focal adhesion formation, the establishment and maturation of focal adhesions. (Gene Ontology, GO_0051893)
Link: http://amigo.geneontology.org/amigo/term/GO:0051893
